Organism: Homo sapiens
Source: Rat Genome Database disease ontology annotations
Evidence codes: EXP inferred from experiment; IAGP association of genotype and phenotype; ISS sequence or structural similarity

Genes annotated directly (1):
- STX11 (syntaxin 11): EXP from CTD; IAGP from ClinVar; IAGP from OMIM; 10 more

Disease: familial hemophagocytic lymphohistiocytosis 4
A hemophagocytic lymphohistiocytosis that has material basis in an autosomal recessive mutation of the STX11 gene on chromosome 6q24.2.
Identifier: DOID:0110924
Synonyms: FHL4; HLH4; HPLH4; STX11-RELATED CONDITION
Parent terms: is a autosomal recessive disease; is a Familial Hemophagocytic Lymphohistiocytoses
